Compound: CHEMBL2179989
Species: Homo sapiens
Database: Probes & Drugs

Targets (4):
- PARP1 (poly(ADP-ribose) polymerase 1): biochemical pActivity 5.36
- PARP15 (poly(ADP-ribose) polymerase family member 15): biochemical pActivity 4.8
- PARP10 (poly(ADP-ribose) polymerase family member 10): biochemical pActivity 4.97
- PARP14 (poly(ADP-ribose) polymerase family member 14): cellular pActivity 5.12
